Gene set: Mouse 324 L6 CT CTX
Species: Mus musculus
Database: Enrichr library Allen Brain Atlas 10x scRNA 2021
Set type: marker genes of a cell type
Resource: https://portal.brain-map.org/

Up-regulated or higher (61):
- 4732471J01Rik (RIKEN cDNA 4732471J01 gene)
- 4833439L19Rik (RIKEN cDNA 4833439L19 gene)
- 5330416C01Rik (RIKEN cDNA 5330416C01 gene)
- Arid4a (AT-rich interaction domain 4A)
- Arrb1 (arrestin, beta 1)
- Atf6 (activating transcription factor 6)
- Ccdc12 (coiled-coil domain containing 12)
- Ccdc85b (coiled-coil domain containing 85B)
- Cyb561 (cytochrome b-561)
- Ddhd1 (DDHD domain containing 1)
- Dixdc1 (DIX domain containing 1)
- Dpm3 (dolichyl-phosphate mannosyltransferase polypeptide 3)
- Dtx1 (deltex 1, E3 ubiquitin ligase)
- Epb41 (erythrocyte membrane protein band 4.1)
- Ephb2 (Eph receptor B2)
- Fntb (farnesyltransferase, CAAX box, beta)
- Glul (glutamate-ammonia ligase)
- Gtf3c1 (general transcription factor III C 1)
- Hdac4 (histone deacetylase 4)
- Itsn1 (intersectin 1 (SH3 domain protein 1A))
- Kazald1 (Kazal-type serine peptidase inhibitor domain 1)
- Kcna1 (potassium voltage-gated channel, shaker-related subfamily, member 1)
- Kcnc4 (potassium voltage gated channel, Shaw-related subfamily, member 4)
- Kcnk1 (potassium channel, subfamily K, member 1)
- Kif17 (kinesin family member 17)
- Klhdc3 (kelch domain containing 3)
- Limk1 (LIM domain kinase 1)
- Lmna (lamin A)
- Lrrtm2 (leucine rich repeat transmembrane neuronal 2)
- Lsp1 (lymphocyte specific 1)
- Lyst (lysosomal trafficking regulator)
- Map3k5 (mitogen-activated protein kinase kinase kinase 5)
- Mapk8ip1 (mitogen-activated protein kinase 8 interacting protein 1)
- Nck2 (non-catalytic region of tyrosine kinase adaptor protein 2)
- Necab3 (N-terminal EF-hand calcium binding protein 3)
- Otulin (OTU deubiquitinase with linear linkage specificity)
- Phip (pleckstrin homology domain interacting protein)
- Pitpnm3 (PITPNM family member 3)
- Polr2g (polymerase (RNA) II (DNA directed) polypeptide G)
- Prkar2b (protein kinase, cAMP dependent regulatory, type II beta)
- Psmd5 (proteasome (prosome, macropain) 26S subunit, non-ATPase, 5)
- Ptk7 (PTK7 protein tyrosine kinase 7)
- Rmnd5a (required for meiotic nuclear division 5 homolog A)
- Rmnd5b (required for meiotic nuclear division 5 homolog B)
- Rprm (reprimo, TP53 dependent G2 arrest mediator candidate)
- Rptor (regulatory associated protein of MTOR, complex 1)
- Scg3 (secretogranin III)
- Sema4a (sema domain, immunoglobulin domain (Ig), transmembrane domain (TM) and short cytoplasmic domain, (semaphorin) 4A)
- Serinc2 (serine incorporator 2)
- Sil1 (SIL1 nucleotide exchange factor)
- Slc25a42 (solute carrier family 25, member 42)
- Slc35f3 (solute carrier family 35, member F3)
- Slc60a1 (solute carrier family 60 member 1)
- Slc7a4 (solute carrier family 7 (cationic amino acid transporter, y+ system), member 4)
- Smurf1 (SMAD specific E3 ubiquitin protein ligase 1)
- Sorcs2 (sortilin-related VPS10 domain containing receptor 2)
- St6gal2 (beta galactoside alpha 2,6 sialyltransferase 2)
- Teddm2 (transmembrane epididymal family member 2)
- Tmem151b (transmembrane protein 151B)
- Trnp1 (TMF1-regulated nuclear protein 1)
- Zfyve28 (zinc finger, FYVE domain containing 28)

Down-regulated or lower (10):
Cacna2d3, Kcnb2, Nebl, Srgap3, Pnma8b, Kcnab1, Chl1, Rasgrf1, Dpp6, Lingo2
